Organism: Mus musculus
Source: Enrichr library Allen Brain Atlas
Set type: genes expressed above or below the brain average in a brain structure
Resource: http://www.brain-map.org/

Up-regulated or higher (301):
Ccdc180, C3ORF70, Sh2d5, Magee2, Efs, Cntln, Odam, Sh3rf2, H2az2, Aqp1, Galnt13, Tmem88, Slc35d3, P4ha1, Ccn2, Stxbp3, Cacna2d3, Prkch, Kdm3a, Tacr1, Sema5b, Ppp1r9a, Col6a1, MGC50722, Lpl,
Commd1, Cdca2, Adcy5, Tmod1, Slc2a10, Klf9, Galnt6, Man1a, Csn2, Folr1, Ccnd3, Cd4, Lax1, Gpr83, Ablim2, Zfp37, C7ORF62, Fbxl16, Kctd5, Steap4, Chmp1b, Ccnd2, Angpt4, Cdc42ep3, Rgs2,
Pou3f4, Pmepa1, Arl4d, Plekhb1, Ric8b, Wdr86, Spata2l, Pdyn, C1ORF177, Zpbp, Nup93, Rnasel, Pard3, Tmem237, Tle1, Sfxn1, Sertad4, Spag6, Col8a1, Smpd3, Htr1b, Ippk, D5Ertd579e, Ppp1r2, Pde7b,
KIAA1462, Tpst1, Ttc16, Gabrd, Prlr, Kl, Gpr146, Ryr1, Kcnq5, Gucy1a1, Spock3, Pheta2, Emx2, Rgs4, Hemk1, Cd9, Fam110b, Kcnk2, Tpx2, Adora2a, Rgs9, DEFB116, Gpc2, C2cd4a, KIAA1324,
Dach1, Gsg1l, Srm, Tacc3, Zcchc24, Tmem160, Tbc1d8, Lmo2, TP53BP2, Mybl1, Prc1, Kcnip2, Thsd7a, Cfap65, Slc41a1, Dlx6, Cyld, Inppl1, Foxm1, Cd82, Myo1b, Cd79b, ZNF606, C1ORF189, Arpp19,
Gm2a, Slc31a1, Tomm70a, Strn, Zic4, Cdk19, Grm3, Clvs1, Or2b11, Cemip2, Trdmt1, Tesc, Sun2, Rps6ka5, Ccng2, Rasd2, Htr2b, Derl2, Dgki, Egr1, Cebpd, Acaa2, Slc30a7, Gnal, Ypel2,
Bcr, Nxn, Ttll8, Rptn, Lgals3bp, Arhgap23, Cpne5, Tbc1d9, Reg4, Ca12, Kazn, Drd1, Thbs4, Rgs20, Tcp11x2, Actn1, Trim59, Pttg1ip, Gpr82, Pde10a, Itpr1, Unc79, Crybg3, Ttr, Dek,
Krt8, Ppp1r16b, Speg, Cidec, Frmd8, Ctnna1, Nasp, Chrm4, Ppp3ca, Taar9, Cacng4, Serpina9, Nr4a1, Kcnj2, Pik3c2b, Slc35f4, Arpp21, Ngef, Cxcl5, Ptpn5, Rab31, Tnfrsf19, Ca9, Acy1, Dpy19l3,
Clic3, Gprin3, Lingo3, Serpine2, Spry2, Cplx3, Sulf1, Rdh5, Pcp4, Hormad1, Fgf3, Ppp2r2a, Ckap2, Klhl2, Ergic2, Ivns1abp, Acad8, Rrm2, Acvrl1, Acy3, Gpr6, Otulinl, Zswim6, C11ORF70, Coch,
Kcnab1, Npy2r, Hpca, Gnb5, Stk26, Fam171a1, Sox8, Rasgrp2, Bcl11b, Steap1, Myo7a, Necab2, Rem2, Mn1, Spata18, Inf2, Rasgef1b, Tm7sf3, Mak, Phactr1, Gpr88, Ccm2, Dgkb, Id4, Neto1,
Sall4, Itgav, Naaa, Elmod1, Dnhd1, F5, F13a1, Top2a, C20ORF96, Mme, Prkar2b, Plk2, Ppp1ca, Cdhr3, Antxr1, Lrrk2, Rad18, Slc25a27, Osbpl8, Kif11, Rarb, Cbr3, Tle4, Tyw1, Clip4,
Adcy10, Acvr1c, Gabrg3, Gng7, Sox11, Chaf1b, Drd2, Slc4a4, Smad4, Slc44a1, Gcnt2, Cnst, RNASET2, Spag16, Itga5, Slc6a6, Kcna4, Stag2, Ca11, Dhrs9, B3gnt2, Traip, Arg2, Ppp1r1b, Flrt3,
Usp28

Down-regulated or lower (300):
Osbpl6, Mmaa, Abhd5, Mast1, Mrps22, Cbln4, Myo1c, Bex3, Minar1, Rnf115, P3h1, Syt13, Slc17a6, Jag2, Lsamp, Cmtm4, Prmt3, Nefh, Grik1, Npdc1, Amy2b, Osgin1, Fzd8, Rnaseh2a, Ube2e3,
Slc39a14, C14ORF37, Stmn2, Rasgrf1, Hes3, Slbp, Smyd2, Tmed4, Rere, Ehd2, Galnt1, Kcnip1, Mpnd, Hdac6, Hdac3, Csdc2, Hacd1, Ntf5, Slit2, Fam168b, Entpd6, Zfp346, Scand1, Glrb, Sema4g,
SULT1C3, Mtor, Rtn2, Pip5kl1, Btbd3, Tspan17, Nap1l5, Phkb, Pfdn4, Ppp2r2b, C15ORF27, Faim2, Col9a1, Kcnip4, Atpaf2, Stxbp1, Stxbp6, Alg2, Cept1, Col11a1, Syt17, Uso1, Asl, Hax1, Rpn1,
Mrpl32, Cd8b1, Ppm1g, Mrpl19, Tmem145, Jkamp, Chst8, TAZ, Sfn, Dner, Abhd8, Calb2, Glrx, Zfp608, Lpin1, Lhx5, Btd, Nrbp1, Barx2, Sytl3, Cd83, Aars1, B3gnt8, Cbr1, Cep120,
Septin10, Btf3l4, Nup42, Trim66, Sec24b, Scpep1, Igf1, Gdap1l1, Dtd1, Kat5, Ppp2r5e, Dgkq, Arid5b, G6pc3, Grin3a, Map4k2, Pstk, Capza1, Fam89b, Resp18, Fhl1, Fau, Reps1, Prkn, Mfsd6,
B4galt5, Apc2, Coq7, Nynrin, Yars1, Glra3, Podxl2, Cds2, Ret, Prune2, C17ORF80, Slc38a4, Adcy8, Ddx39b, Adcyap1, Ndrg3, Gtf2b, Ankrd13d, NAT6, Pde3b, Iqsec3, Syt4, Tfcp2, Mark4, Nectin1,
Slc27a4, Bmp10, Pank4, Arhgap12, Mrpl43, Camta1, Vwa5b2, Unc119, Sfrp2, Lrig1, Wsb1, Ttc4, Abhd3, Dtx1, Kctd9, Letmd1, Fkbp4, Disp2, Kifc3, Atg16l2, Gpr75, Myc, Nol3, Tnrc6a, Hmga1, Tanc1,
Sphkap, Csnk1g2, Pgap4, Pdk3, Optn, Gpr137, Ntng1, Ccdc136, Galns, C15ORF57, Auh, Utp3, Rgs17, Pnpla6, Msl1, Prkar2a, Arhgef1, Slc36a4, Ercc4, Itih3, Ankrd24, Morf4l1, Cep164, Tnfrsf12a, Whamm,
Gpc5, Cdk14, Crat, Dgcr2, Vegfb, Ctif, Pnpo, Pitpnm1, Map2k3, Agrn, Klhdc10, Slc38a7, Atp5if1, Catsper3, Ece2, Slc12a8, Whrn, Sec24a, Traf7, Kcnk13, Trim3, Aldh18a1, Igdcc4, Arrdc1, Clybl,
Ache, Tex2, Panx3, Alkbh3, Atp13a2, Tspan6, Cstf2, Adrm1, Mastl, Sgcd, Tcerg1, Vamp1, Trmt6, Eif4a3, Dennd1b, Kcnc2, Camk2d, Eddm3b, Plcxd2, Phlpp2, Pip4p1, Igsf3, Cdkn2b, Maged2, Flt3,
Usp9x, Tmx4, Flnb, Siglece, Traf5, Nrp2, Arl10, Usp8, Gjb6, Carmil3, Rwdd2a, Camsap3, Crlf2, Gpaa1, Prkra, Rnps1, Gmps, C2ORF42, Polr2m, Spag1, Hectd2, Slc35b2, Cdc7, Wdr6, Tcea2,
Pcdhgc4, Vars1, Copa, Dlk1, Cbln2, Rragb, Bend6, Oprl1, Impa2, Akap8, Elovl6, Slc2a4, Ssh3, Copg2, Szt2, 6430548M08Rik, Tars1, Stx17, Yars2, Ddx39a, Tor1aip2, Hck, Tcea3, Ttc39a

Gene set: caudate nucleus
